alpha-methylacyl-CoA racemase activity
Homo sapiens, Gene Ontology annotations

Catalysis of the reaction: (2S)-2-methylacyl-CoA = (2R)-2-methylacyl-CoA.

Identifier: GO:0008111
Parent terms: is a racemase and epimerase activity
Aspect: molecular function
Evidence codes: EXP inferred from experiment; IBA biological aspect of ancestor; IDA direct assay; IEA electronic annotation; IMP mutant phenotype; TAS traceable author statement

Genes annotated directly (1):
- AMACR (alpha-methylacyl-CoA racemase): enables, IMP (occurs in fibroblast) PMID:10655068; IDA PMID:11060359; EXP PMID:7649182; IDA (occurs in liver; has input pristanoyl-CoA) PMID:7649182; 3 more
